# positive regulation of isotype switching to IgE isotypes (GO:0048295)

Organism: Mus musculus
Source: miEAA, GO Annotations indirect mature

microRNAs (1):
mmu-miR-23a-3p
